# Human adenovirus 18 ORF1 protein (gene: E4)

Organism: Homo sapiens
Source: Enrichr library Virus-Host PPI P-HIPSTer 2020
Set type: human proteins that interact, or are predicted to interact, with a virus or viral protein
Resource: http://phipster.org/

Genes (40):
- APP (amyloid beta precursor protein)
- ARHGEF4 (Rho guanine nucleotide exchange factor 4)
- B2M (beta-2-microglobulin)
- BAG3 (BAG cochaperone 3)
- BRCA1 (BRCA1 DNA repair associated)
- CD8A (CD8 subunit alpha)
- CSNK2A1 (casein kinase 2 alpha 1)
- DUT (deoxyuridine triphosphatase)
- ELAVL1 (ELAV like RNA binding protein 1)
- EP300 (EP300 lysine acetyltransferase)
- ERVK-9 (endogenous retrovirus group K member 9)
- ESR1 (estrogen receptor 1)
- FN1 (fibronectin 1)
- GRB2 (growth factor receptor bound protein 2)
- HNRNPK (heterogeneous nuclear ribonucleoprotein K)
- HSP90AA1 (heat shock protein 90 alpha family class A member 1)
- HSP90AB1 (heat shock protein 90 alpha family class B member 1)
- ITGA4 (integrin subunit alpha 4)
- KIR3DS1 (killer cell immunoglobulin like receptor, three Ig domains and short cytoplasmic tail 1)
- LILRB1 (leukocyte immunoglobulin like receptor B1)
- LILRB2 (leukocyte immunoglobulin like receptor B2)
- NPM1 (nucleophosmin 1)
- PFAS (phosphoribosylformylglycinamidine synthase)
- RAD23B (RAD23 nucleotide excision repair protein B)
- SFN (stratifin)
- SQSTM1 (sequestosome 1)
- SRC (SRC proto-oncogene, non-receptor tyrosine kinase)
- STAT1 (signal transducer and activator of transcription 1)
- STAT3 (signal transducer and activator of transcription 3)
- SUMO1 (small ubiquitin like modifier 1)
- SUMO2 (small ubiquitin like modifier 2)
- TRIM28 (tripartite motif containing 28)
- UBC (ubiquitin C)
- VCAM1 (vascular cell adhesion molecule 1)
- YWHAB (tyrosine 3-monooxygenase/tryptophan 5-monooxygenase activation protein beta)
- YWHAE (tyrosine 3-monooxygenase/tryptophan 5-monooxygenase activation protein epsilon)
- YWHAG (tyrosine 3-monooxygenase/tryptophan 5-monooxygenase activation protein gamma)
- YWHAH (tyrosine 3-monooxygenase/tryptophan 5-monooxygenase activation protein eta)
- YWHAQ (tyrosine 3-monooxygenase/tryptophan 5-monooxygenase activation protein theta)
- YWHAZ (tyrosine 3-monooxygenase/tryptophan 5-monooxygenase activation protein zeta)
